Mettl14 (methyltransferase 14, N6-adenosine-methyltransferase subunit)
Mus musculus, TransmiR v3, ChIP-seq

Level 1: binding at a predicted promoter (2):
mmu-mir-101c, mmu-mir-7b
